# L-leucine transmembrane transporter activity

Organism: Mus musculus
Source: Gene Ontology annotations
Aspect: molecular function
Evidence codes: IDA direct assay; IEA electronic annotation; ISO sequence orthology; ISS sequence or structural similarity

Enables the transfer of L-leucine from one side of a membrane to the other. L-leucine is 2-amino-4-methylpentanoic acid.

Genes annotated directly (8):
- Slc38a9 (solute carrier family 38, member 9): enables, IEA; ISO
- Slc3a2 (solute carrier family 3 (activators of dibasic and neutral amino acid transport), member 2): enables, IEA; ISO
- Slc43a1 (solute carrier family 43, member 1): enables, IDA PMID:17322374; IEA; ISO
- Slc43a2 (solute carrier family 43, member 2): enables, IDA PMID:15659399; IDA PMID:25480797; IEA; ISO
- Slc6a14 (solute carrier family 6 (neurotransmitter transporter), member 14): enables, ISO
- Slc7a4 (solute carrier family 7 (cationic amino acid transporter, y+ system), member 4): enables, ISS; IEA; ISO
- Slc7a5 (solute carrier family 7 (cationic amino acid transporter, y+ system), member 5): enables, ISS; IEA; ISO
- Slc7a8 (solute carrier family 7 (cationic amino acid transporter, y+ system), member 8): enables, IEA; ISO

Identifier: GO:0015190
Parent terms: is a neutral L-amino acid transmembrane transporter activity; is a L-amino acid transmembrane transporter activity; is a branched-chain amino acid transmembrane transporter activity
